# PERINEURONAL NET

Organism: Homo sapiens
Source: Enrichr library COMPARTMENTS Curated 2025
Set type: proteins located in a subcellular compartment
Resource: https://compartments.jensenlab.org/Search

Genes (9):
BCAN, HAPLN3, ACAN, HAPLN4, HAPLN1, TNR, NCAN, VCAN, HAPLN2
